GO term: 3-hydroxypropionyl-CoA dehydratase activity
Species: Sus scrofa
Database: Gene Ontology annotations
Description: Catalysis of the reaction: 3-hydroxypropionyl-CoA = acryloyl-CoA + H2O.
Identifier: GO:0043956
Synonyms: 3-hydroxy propionyl-CoA dehydratase activity
Parent terms: is a enoyl-CoA hydratase activity
Aspect: molecular function
Evidence codes: IEA electronic annotation

Genes annotated directly (1):
- ECHS1 (enoyl-CoA hydratase, short chain 1): enables, IEA
